Neuroendocrine carcinoma of the cervix
Homo sapiens, Enrichr library Rare Diseases GeneRIF Gene Lists

Set type: genes associated with a disease
Resource: https://www.ncbi.nlm.nih.gov/gene/about-generif

Genes (14):
BIRC5, CALCA, CDKN1A, CDKN1B, CDKN2A, ERBB2, FOXN1, GATA3, IGF2BP3, INSM1, KIT, LY75, MME, TP63
